Organism: Homo sapiens
Source: DSigDB
Evidence: text mining of abstracts

Genes named with it (7):
- CASP3 (caspase 3): PMID 21663398, 22564525, 21711488, 21826987, 24959301, 20977755
- EGFR (epidermal growth factor receptor): PMID 22554482, 23515752, 22592212, 21767894, 21767894, 24418474
- ERBB2 (erb-b2 receptor tyrosine kinase 2): PMID 24671949, 22554482, 22235098, 22706627, 22781552, 25021496
- HSPA4 (heat shock protein family A (Hsp70) member 4): PMID 21498475, 24523910, 20177028, 22700507, 24090817, 24961936
- IL6 (interleukin 6): PMID 21711488, 22105779, 22105779, 22150087, 22327510, 22543833
- NFKB2 (nuclear factor kappa B subunit 2): PMID 24694060, 21711488, 23955587, 20154064, 20007543
- TNF (tumor necrosis factor): PMID 22105779, 22105779, 21826987, 21826987, 21826987, 22327510

Compound: alvespimycin
